Cancer stem cell, Undefined, Esophageal Cancer
Homo sapiens, CellMarker 2.0

Papers: Esophageal cancer tumorspheres involve cancer stem-like populations with elevated aldehyde dehydrogenase enzymatic activity. Molecular medicine reports 2012 (PMID 22684859)
Tissue: Undefined
Condition: Esophageal Cancer

Marker genes (1):
- ALDH: experiment (PMID 22684859)
